Organism: Schizosaccharomyces pombe
Source: Gene Ontology annotations
Aspect: biological process
Evidence codes: IBA biological aspect of ancestor

Genes annotated directly (1):
- gly1 (threonine aldolase Gly1): involved in, IBA

GO term: L-threonine catabolic process
The chemical reactions and pathways resulting in the breakdown of L-threonine.
Identifier: GO:0006567
Synonyms: threonine breakdown; threonine catabolism; threonine degradation
Parent terms: is a L-threonine metabolic process; is a amino acid catabolic process; is a proteinogenic amino acid catabolic process
